Disease: Osteosarcoma
Species: Homo sapiens
Database: Comparative Toxicogenomics Database
Identifier: MESH:D012516

Marker or mechanism genes (44):
- BCOR (BCL6 corepressor): PMID 22387997
- BMI1 (BMI1 proto-oncogene, polycomb ring finger): PMID 21311599
- BRD4 (bromodomain containing 4): PMID 24646477
- CCNB3 (cyclin B3): PMID 22387997
- CHEK2 (checkpoint kinase 2): PMID 11746983
- CYP3A4 (cytochrome P450 family 3 subfamily A member 4): PMID 17279585
- DHFR (dihydrofolate reductase): PMID 19159907
- EGFR (epidermal growth factor receptor): PMID 22235915
- EIF2S1 (eukaryotic translation initiation factor 2 subunit alpha): PMID 14767549
- ESRRA (estrogen related receptor alpha): PMID 24967384, 34524571
- EZH2 (enhancer of zeste 2 polycomb repressive complex 2 subunit): PMID 14767549
- FOLR1 (folate receptor alpha): PMID 17473184
- GRM4 (glutamate metabotropic receptor 4): PMID 23727862
- GSTP1 (glutathione S-transferase pi 1): PMID 17152492
- HDAC6 (histone deacetylase 6): PMID 34524571
- JUN (Jun proto-oncogene, AP-1 transcription factor subunit): PMID 18645001
- KCNH1 (potassium voltage-gated channel subfamily H member 1): PMID 22248279
- KRAS (KRas proto-oncogene, GTPase): PMID 40779492
- LOX (lysyl oxidase): PMID 23886186
- MET (MET proto-oncogene, receptor tyrosine kinase): PMID 22235915
- MIR106B (microRNA 106b): PMID 22510560
- MIR130B (microRNA 130b): PMID 22510560
- MIR328 (microRNA 328): PMID 25605016
- MIR93 (microRNA 93): PMID 22510560
- MMP2 (matrix metallopeptidase 2): PMID 25605016
- MST1R (macrophage stimulating 1 receptor): PMID 22235915
- MYC (MYC proto-oncogene, bHLH transcription factor): PMID 24646477, 34508303
- NR1I2 (nuclear receptor subfamily 1 group I member 2): PMID 17279585
- PRDX2 (peroxiredoxin 2): PMID 23911960
- PTBP1 (polypyrimidine tract binding protein 1): PMID 34508303
- RB1 (RB transcriptional corepressor 1): PMID 27137931
- RFC1 (replication factor C subunit 1): PMID 19159907
- RGS1 (regulator of G protein signaling 1): PMID 14767549
- RUNX2 (RUNX family transcription factor 2): PMID 24646477, 25307878
- SIRT1 (sirtuin 1): PMID 27793039
- SOX2 (SRY-box transcription factor 2): PMID 34508303
- TAF15 (TATA-box binding protein associated factor 15): PMID 14767549
- TOPORS (TOP1 binding arginine/serine rich protein, E3 ubiquitin ligase): PMID 14767549
- TP53 (tumor protein p53): PMID 27137931
- VEGFA (vascular endothelial growth factor A): PMID 20158913
- WT1 (WT1 transcription factor): PMID 28107196
- ZMIZ1 (zinc finger MIZ-type containing 1): PMID 34508303
- ZMIZ1-AS1 (ZMIZ1 antisense RNA 1): PMID 34508303
- ZW10 (zw10 kinetochore protein): PMID 14767549

Therapeutic target genes (3):
- MIR302B (microRNA 302b): PMID 23845851
- PHLDA2 (pleckstrin homology like domain family A member 2): PMID 22021909
- TP53 (tumor protein p53): PMID 27137931
